Compound: SHIKONIN
Species: Homo sapiens
Database: Probes & Drugs

Targets (22):
- SRTA: biochemical pActivity 5.91
- EGFR (epidermal growth factor receptor): cellular pActivity 6.86
- RECQL (RecQ like helicase): biochemical pActivity 5.0
- TOP2A (DNA topoisomerase II alpha): cellular pActivity 5.14
- CDC25C (cell division cycle 25C): biochemical pActivity 5.32
- THRB (thyroid hormone receptor beta): biochemical pActivity 4.55
- XK (X-linked Kx blood group antigen, Kell and VPS13A binding protein): biochemical pActivity 4.47
- PTPN1 (protein tyrosine phosphatase non-receptor type 1): biochemical pActivity 4.6
- FTL (ferritin light chain): biochemical pActivity 4.55
- SOAT1 (sterol O-acyltransferase 1): cellular pActivity 4.15
- SETD7 (SET domain containing 7, histone lysine methyltransferase): cellular pActivity 4.67
- PTP1: biochemical pActivity 4.16
- COPS5 (COP9 signalosome subunit 5): cellular pActivity 6.56
- FFP: biochemical pActivity 4.3
- MAPT (microtubule associated protein tau): biochemical pActivity 5.35
- ALDH1A1 (aldehyde dehydrogenase 1 family member A1): biochemical pActivity 4.8
- PKLR (pyruvate kinase L/R): biochemical pActivity 4.41
- CDC25A (cell division cycle 25A): biochemical pActivity 6.16
- REP: biochemical pActivity 4.8
- CDC25B (cell division cycle 25B): biochemical pActivity 5.82
- TOP2B (DNA topoisomerase II beta): cellular pActivity 5.14
- PKM (pyruvate kinase M1/2): biochemical pActivity 5.05; cellular pActivity 6.49
